Transcription factor: KDM5A (lysine demethylase 5A)
Species: Homo sapiens
Database: TransmiR v3, literature

Repressed microRNAs (1):
- hsa-mir-424: C33A ;SiHa;CaSki, ChIP; PMID 32918895
